Disease: Joubert Syndrome 17
Species: Rattus norvegicus
Database: Alliance of Genome Resources disease annotations
Description: A Joubert syndrome characterized by episodic hyperpnea, abnormal eye movements, ataxia, and global psychomotor retardation that has material basis in compound heterozygous mutation in the C5ORF42 gene on chromosome 5p13.
Identifier: DOID:0110986
Synonyms: JBTS17
Parent terms: is a Joubert syndrome
Evidence codes: IEA electronic annotation

Associated genes (1):
- Cplane1 (ciliogenesis and planar polarity effector complex subunit 1): implicated via orthology, IEA based on CPLANE1 (Hsa), Cplane1 (Mmu)
